Organism: Homo sapiens
Source: Enrichr library Rummagene signatures
Set type: gene sets mined from supplementary tables of open-access papers
Resource: https://rummagene.com/

Labelled down (11):
- CENATAC (centrosomal AT-AC splicing factor)
- CGNL1 (cingulin like 1)
- ELOA (elongin A)
- KIF18A (kinesin family member 18A)
- LXN (latexin)
- MRPL37 (mitochondrial ribosomal protein L37)
- NFE2L3 (NFE2 like bZIP transcription factor 3)
- POLR3G (RNA polymerase III subunit G)
- TMEM126A (transmembrane protein 126A)
- TRIM45 (tripartite motif containing 45)
- ZDHHC16 (zDHHC palmitoyltransferase 16)

Set: PMC3145766-pone.0022856.s007.xlsx-Down-reg-overrep-bp-BINGO-Unnamed 159
Study: PMC3145766
